malaria
Homo sapiens, Harmonizome dataset GeneRIF Biological Term Annotations

A protozoan disease caused in humans by four species of the PLASMODIUM genus: PLASMODIUM FALCIPARUM; PLASMODIUM VIVAX; PLASMODIUM OVALE; and PLASMODIUM MALARIAE; and transmitted by the bite of an infected female mosquito of the genus ANOPHELES. Malaria is endemic in parts of Asia, Africa, Central and South America, Oceania, and certain Caribbean islands. It is characterized by extreme exhaustion associated with paroxysms of high FEVER; SWEATING; shaking CHILLS; and ANEMIA. Malaria in ANIMALS is caused by other species of plasmodia.. Malaria is a parasitic disease characterized as a vector-borne arthropod infectious acute or chronic disease caused by the presence of sporozoan parasites of the genus Plasmodium in the red blood cells, transmitted from an infected to an uninfected individual by the bite of anopheline mosquitoes, and characterized by periodic attacks of chills and fever that coincide with mass destruction of blood cells and the release of toxic substances by the parasite at the end of each reproductive cycle. Occurrance is widespread in tropical and subtropical regions, including parts of the Americas, Asia, and Africa.|A protozoan infection caused by the genus Plasmodium. There are four species of Plasmodium that can infect humans: Plasmodium falciparum, vivax, ovale, and malariae. It is transmitted to humans by infected mosquitoes. Signs and symptoms include paroxysmal high fever, sweating, chills, and anemia.|An Aconoidasida infectious disease characterized as a vector-borne infectious disease caused by the presence of protozoan parasites of the genus Plasmodium in the red blood cells, transmitted from an infected to an uninfected individual by the bite of anopheline mosquitoes, and characterized by periodic attacks of chills and fever that coincide with mass destruction of blood cells and the release of toxic substances by the parasite at the end of each reproductive cycle. (Experimental Factor Ontology, EFO_0001068)

Set type: biological term
Association: gene-biological term associations from literature-supported statements describing functions of genes
Measurement: association by literature curation

Genes (155):
ABCA1, ABO, ACE, ACE2, ACKR1, ADAMTS13, ADORA2A, ADRB2, ANGPT1, ANGPT2, APOBEC3B, APOE, ATP2A3, ATP2B4, C1QBP, C5AR1, CAPN1, CAPN2, CASP1, CCL18, CCL3, CCL3L1, CCN2, CD163, CD36,
CD40, CD40LG, CD55, CD59, CHGA, CHIT1, CNTFR, COL18A1, CR1, CRP, CX3CL1, CXCL10, CXCL8, CXCL9, CYBB, EDN1, ENG, EPO, EPOR, FAS, FCGR2A, FCGR2B, FCGR3B, FCN2, FLT1,
FOXO3, FOXP3, FUT9, G6PD, GNAS, GNLY, GSR, GSTM1, GSTP1, GSTT1, GYPA, GYPB, GYPC, HAMP, HAVCR1, HBB, HBE1, HLA-B, HLA-DRB1, HLA-G, HMOX1, HP, HPRT1, ICAM1, IFNAR1,
IFNB1, IFNG, IFNGR1, IL10, IL10RA, IL10RB, IL12A, IL12B, IL12RB1, IL18, IL1B, IL1RN, IL2, IL21, IL23A, IL2RA, IL3, IL4, IL4R, IL6, IL6ST, IRF1, KIR2DL3, KIR2DL5A, KIR2DS3,
KIR2DS5, LGALS2, LMAN1, LTA, MASP2, MBL2, MIF, MIF-AS1, MMP1, MS4A1, MYD88, NCF1, NCR3, NFE2L2, NLRP12, NLRP3, NOS1, NOS2, NOS3, PF4, PI4KB, PKLR, PROCR, PRRC2A, PTGS2,
RAB11A, RNASE3, SAA1, SLC38A1, SLC38A2, SLC4A1, SMN1, SPPL3, SPTA1, STAT6, TCN2, TGFB1, THBD, TIRAP, TLR1, TLR2, TLR4, TLR9, TNF, TNFRSF1A, TNFRSF1B, TNFSF13B, TP53, TRD, TRG,
VCAM1, VEGFA, VNN1, VWF, YWHAE
